# Other Sphingolipidosis

Organism: Homo sapiens
Source: Harmonizome dataset DisGeNET Gene-Disease Associations
Set type: disease
Association: gene-disease associations curated from genetic association studies
Measurement: genetic association by data aggregation from genome-wide association and other genetic association studies

Genes (7):
EIF2B4 EIF2B5 GBA1 GJC2 MPZ NPC1 SOX10

Link: https://www.disgenet.org/browser/0/1/0/C0348489
